Organism: Mus musculus
Source: Gene Ontology annotations
Aspect: molecular function
Evidence codes: IBA biological aspect of ancestor; IEA electronic annotation; ISO sequence orthology; ISS sequence or structural similarity

Genes annotated directly (7):
- Cd4 (CD4 antigen): enables, ISS; IBA; IEA; ISO
- H2-Oa (histocompatibility 2, O region alpha locus): enables, IBA; IEA; ISO
- H2-DMb2: enables, ISO
- H2-DMb1: enables, ISS; IBA; ISO
- H2-DMa: enables, ISS; IBA; ISO
- H2-Ob (histocompatibility 2, O region beta locus): enables, IBA; IEA; ISO
- Cd74: enables, IEA; ISO

Genes annotated directly: enables, IBA (5):
B2m, H2-Aa, H2-Ab1, H2-Ea, H2-Eb1

GO term: MHC class II protein complex binding
Binding to a class II major histocompatibility complex.
Identifier: GO:0023026
Parent terms: is a MHC protein complex binding
Child terms with annotated genes: MHC class II protein binding, via antigen binding groove (1)
